# TORC1 complex

Organism: Homo sapiens
Source: Gene Ontology annotations
Aspect: cellular component
Evidence codes: IBA biological aspect of ancestor; IDA direct assay; IEA electronic annotation; IMP mutant phenotype; IPI physical interaction

A protein complex that contains at least TOR (target of rapamycin) and Raptor (regulatory-associated protein of TOR), or orthologs of, in complex with other signaling components. Mediates the phosphorylation and activation of S6K. In Saccharomyces, the complex contains Kog1p, Lst8p, Tco89p, and either Tor1p or Tor2p.

Genes annotated directly (6):
- AKT1S1 (AKT1 substrate 1): part of, IDA PMID:17386266; IDA PMID:31601764
- MTOR (mechanistic target of rapamycin kinase): part of, IDA PMID:12150926; IDA PMID:12718876; IDA PMID:15467718; IDA PMID:18925875; 9 more
- MLST8 (MTOR associated protein MLST8): part of, IDA PMID:12718876; IDA (part of mammary gland epithelial cell) PMID:24036451; IDA PMID:26678875; IPI PMID:26678875; 6 more
- TTI1 (TELO2 interacting protein 1): part of, IDA PMID:23263282; IMP PMID:36724785
- RPTOR (regulatory associated protein of MTOR complex 1): part of, IDA PMID:12150926; IDA PMID:12718876; IDA PMID:15467718; IDA (part of mammary gland epithelial cell) PMID:24036451; 8 more
- LARP1 (La ribonucleoprotein 1, translational regulator): colocalizes with, IDA PMID:24532714; IDA PMID:25940091

Identifier: GO:0031931
Synonyms: nutrient sensitive complex; rapamycin and nutrient-sensitive TOR complex; TOR complex 1; TORC 1 complex; TORC1
Parent terms: is a TOR complex
